Organism: Danio rerio
Source: FishEnrichr library Anatomy GeneRIF
Set type: genes linked to the term through PubMed papers that mention both

Genes (11):
foxi2, eda, edar, foxi3b, lye, dlx4b, foxi1, tfap2c, dlx3b, tfap2a, foxi3a

Gene list: epidermal basal stratum
